# Breast_Wood10_5genes_TamoxifenAntagonistPattern

Organism: Homo sapiens
Source: GeneSigDB
Tissue: Breast
Study organism: Human
Platform: Affymetrix array (custom)
Source paper: PMID 20103679, Table3-21

Table 3. Treatment effects on relative expression
 (fold-change versus control) of selected
 estrogen-induced genes on microarray
 analysis (Tamoxifen antagonist pattern)

Genes (5):
TOP2A PTEN MKI67 PTTG1 PCNA
